Organism: Homo sapiens
Source: ChEA3, Enrichr query co-occurrence library
Content: the 300 genes that most often appear with the factor in gene lists submitted for enrichment analysis

Co-occurring genes (299):
NCOA3, BHLHE40, MYC, CDKN1A, FOS, EGR1, JUN, STAT1, NFKBIA, DDIT4, THBS1, STAT3, CEBPB, CCND1, IER3, VEGFA, CD44, HOOK2, HSP90AA1, HSPA8, PRNP, PXDN, ACTB, SGK1, APP,
LDHA, GAPDH, NAMPT, FN1, B2M, TRAF3, HSPA5, YWHAZ, DUSP12, NR3C1, TXNIP, FTH1, KLF6, ANXA2, ID2, GADD45A, MCL1, VIM, CTNNB1, DDR2, HMOX1, SLC38A1, ITGB1, JUNB, ITGAV,
ETS1, ANXA1, ICAM1, ITM2C, CXCR4, DUSP6, PTGS2, TIMP1, SLC38A2, SOD2, RGS2, NFE2L2, ZFP36L1, PKM, AURKB, TFRC, TGFBR2, NDRG1, ZFP36, CLIC4, NFKB1, SERPINE1, BTG1, UBC, TNFAIP3,
SLC2A1, CTDSP2, IFITM3, SMAD3, KLF4, ATF3, LGALS1, MT2A, IQGAP1, IRF1, PIK3R1, GADD45B, CCL2, EPRS1, GNAS, GRN, ACTN1, CXXC1, NRIP1, TGFBI, HSP90B1, EPAS1, ACTG1, SOCS3, SPARC,
CEBPD, TUBB2A, TUBA1A, RTN4, CXCL10, ADM, SLC7A5, TRIB1, ANXA5, HOOK1, SDCBP, CLTC, NPM1, DLEC1, SOX4, HSPB1, SQSTM1, TP53, CCN2, TXNRD1, CTSB, AHR, LGALS3, TIMP2, CDKN1B,
MTCH1, ABCA1, CSNK1A1, EGFR, IL1B, FOXO3, VCAN, BCL6, POLR1G, PHLDA1, FOSL2, IGF1R, IGFBP3, PABPC1, PDPK1, ATF4, ENO1, MTHFD2, ALDOA, CAV1, GJA1, SDC4, DDX5, SLC25A21, HSP90AB1,
HSPA1A, BTG2, BASP1, PFKFB3, TGM2, TOP2A, EIF5, TIPARP, ACTR3, COL4A1, PGK1, INSIG1, CTSL, DHX15, BCL2, S100A10, DPYSL2, PTEN, ATP1B1, RAB31, MYH9, CCND2, S100A4, CNTN1, MSN,
XBP1P1, ETS2, ID1, GLRX, GNPDA1, KLF10, CSTB, PLAUR, TSC22D1, IL6ST, KPNA2, NFIL3, CCN1, RHOA, S100A6, ID3, MRPS7, CD9, RHOB, PMAIP1, ALCAM, EMP1, TPM1, NR4A2, PRKAR1A,
NFKBIZ, HSPD1, RRM2, PCNA, MARCKS, ADAM9, LMNA, S100A9, MRPS12, SERPINE2, CEMIP2, ERRFI1, HSPH1, ITM2B, FYN, GATD3, CREB1, ARF4, TCF7L2, BCL3, MAPK6, PLK2, YBX1, DUSP4, DDX3X,
JAG1, CFL1, EEF1A1, CDK1, BIRC3, RB1, PTP4A1, LDLR, IL6, TOP1, DDX21, CDK4, LITAF, CD63, JUND, CITED2, FHL2, ACSL1, BNIP3L, PLSCR1, MBNL1, TAGLN2, HMGB2, MAT2A, FNDC3B,
JAK1, TIMP3, UGCG, YWHAQ, HMGCS1, CDK6, CXCL8, SLC7A11, HNRNPA2B1, VCL, PGAM4, APOE, RAN, CXCL2, CYP1B1, HMGB1, DUSP5, CTSD, LGALS3BP, CSRP1, PARP1, CALM1, AHNAK, JAK2, FLNA,
PPARG, LONP1, TUBA1B, PRKCSH, CNN3, DNAJA1, CLU, FABP5P1, COL4A2, MDM2, IFITM2, SLC20A1, HBEGF, DNPEP, EIF4G2, EIF1, EZR, COL1A1, HNRNPU, RND3, RUNX1, PKN1, ARID5B, DEK

Transcription factor: HIF1A (hypoxia inducible factor 1 subunit alpha)
